microRNA set: Pituitary adenoma
Species: Rattus norvegicus
Database: miEAA, MNDR mature

microRNAs (1):
rno-miR-200c-3p
